# Acute Erythroblastic Leukemia

Organism: Homo sapiens
Source: Enrichr library DisGeNET
Set type: genes associated with a disease
Resource: https://www.disgenet.org

Genes (223):
EPOR, PRDX2, KRT7, DHODH, SPI1, HMOX2, RAB2A, NTRK1, NRAS, JAK2, STAT5A, CSF2, TFRC, ESR1, BMI1, HEMGN, ERG, PDGFB, WNK1, TFF3, HBA1, EGFR, HOXD3, CARM1, MAPK8,
HEXIM1, PF4, LPAR2, HBD, SNRNP70, HPFH2, BTK, MAPK1, TPI1, ZFPM1, TRIB2, TGM2, ERBB2, TH, GORASP1, GFI1B, COMMD3-BMI1, ACKR3, MEFV, SYT1, SATB1, ERBB4, RASA3, ADRA1A, MTTP,
CDKN1B, BAX, GYPA, EPHB2, NUDC, CENPU, MTUS1, UMPS, HSPA4, STAT1, PML, MAG, RELA, CKAP2, IL5RA, ATG5, SRI, TF, RAB8A, HLA-G, PAX2, SSTR4, BECN1, SCLY, BCR,
LTA4H, TP53, IDUA, ILF3, VEGFA, G6PD, CD44, PIK3CA, ABL1, CNP, SHH, STAT3, CSF1R, PPARG, NFE2, GLB1, GAB1, GSTP1, ETS2, CLEC16A, TFCP2, LAMC2, TNF, TGFB1, EZH2,
FUT8, SPIB, PRDX3, STMN1, MCL1, CLEC14A, CD19, HGF, SLC12A9, FLT4, IL6, SLC4A1, TGFBI, PIAS3, ITGA2B, HBB, CXCR6, STAT5B, UCKL1, MIR152, BRS3, STK38, NIPSNAP3B, LPA, EDNRA,
RAF1, CR1, RIMS2, ERVK-18, CIB1, ALAD, ABCB1, HSF1, GP1BA, CYLC2, PDIK1L, SRGN, TFPI, HBA2, WT1, SLC22A1, GPR42, SMAD7, TAL1, WRN, NME1, PTGS2, ERVW-1, CFHR1, CD34,
ANXA4, HBG1, SPTAN1, HBFQTL2, ABCB6, HCAR3, FANCB, MLF1, P2RY6, S1PR4, MIR17HG, KIT, AQP1, INPPL1, IL11, NOTCH1, PIK3CD, INHBE, WWP1, ELF4, EML4, RNASE3, TNFRSF8, BCL2, IL5,
ERVK-20, HNRNPA1, INHBA, SLC25A18, MIR23A, RARA, CAD, GATA1, ANIB1, TFR2, HBE1, ALK, POU2F1, HSF2, PIK3CB, ZMYND8, NPTN, DNASE1, PRNP, ME2, PLAT, ERBB3, NRG1, FECH, ZNF410,
FLI1, KLF13, TBXA2R, MSC, GTPBP4, CXCL9, PIK3CG, EPO, FGFR4, ALAS2, CDKN1A, HBQ1, FLII, ID3, THRA, IDH2, MAFK, HBZ, ADRA2B, MYB, CYLC1, NCOA3, CMPK1
